acute kidney tubular necrosis
Rattus norvegicus, Alliance of Genome Resources disease annotations

An acute kidney failure that is characterized by necrosis of epithelial tubule cells.

Identifier: DOID:12556
Synonyms: acute renal failure with lesion of tubular necrosis; acute renal failure with tubular necrosis; acute tubular necrosis; acute tubule necrosis; ATN - acute tubular necrosis; Lower Nephron Nephroses
Parent terms: is a acute kidney failure
Evidence codes: IEA electronic annotation; IEP expression pattern

Associated genes (9):
- Havcr1l1 (hepatitis A virus cellular receptor 1 like 1): marker via orthology, IEA based on HAVCR1 (Hsa)
- Tek (TEK receptor tyrosine kinase): marker, IEP PMID:16284088
- Nog (noggin): marker, IEP PMID:16284088
- Timd2 (T-cell immunoglobulin and mucin domain containing 2): marker via orthology, IEA based on HAVCR1 (Hsa)
- Havcr1l2 (hepatitis A virus cellular receptor 1 like 2): marker via orthology, IEA based on HAVCR1 (Hsa)
- Havcr1 (hepatitis A virus cellular receptor 1): marker via orthology, IEA based on HAVCR1 (Hsa)
- Ak4 (adenylate kinase 4): marker, IEP PMID:21152904
- Gsr (glutathione-disulfide reductase): marker, IEP PMID:12885594
- Bmp7 (bone morphogenetic protein 7): marker, IEP PMID:16284088
